# Osteoporosis, Age-Related

Organism: Homo sapiens
Source: Enrichr library DisGeNET
Set type: genes associated with a disease
Resource: https://www.disgenet.org

Genes (81):
ACTG1 ADCY5 ALPL ANTXR2 ANXA2 ATIC BCL2 BEST1 CA2 CALCR CAP1 CCT2 CNR1 CNR2 COL1A1 COL1A2 CYP19A1 CYP24A1 DMD ENO1 FGA FGB GAPDH GH1 GIP
GIPR GORAB GPC6 GPD2 GPX1 GSN HSD11B1 IDH2 IGF1 IL6 IL6R KHDRBS1 KL LMNA LRP5 LTF MGLL MIR188 MTHFR OXCT1 P4HB PARK7 PDLIM4 PGLS PKM
PLEK PNO1 PNP POMC PRDX3 PSEN1 PSEN2 PSMA2 PSMA5 PTBP1 PTH RAB7B RBMS3 REN RSPO1 RSU1 SOD2 SRRM2 TGFB1 TLN1 TNFRSF11B TNFSF11 TPI1 TPM4 TUBA1B
U2AF1 VCL VDR WDR1 WNT1 ZDHHC13
